Organism: Homo sapiens
Source: GenCC gene-disease validity submissions

Genes (1):
- DLG5 (discs large MAGUK scaffold protein 5): limited (autosomal recessive, G2P) PMID:30791088 PMID:32631816; limited (autosomal dominant, G2P) PMID:32631816; strong (autosomal recessive, PanelApp Australia) PMID:32631816

Disease: Yuksel-Vogel-Bauer syndrome
Identifier: MONDO:0958205
